Organism: Homo sapiens
Source: Harmonizome dataset GO Biological Process Annotations 2015
Set type: biological process

Genes (136):
- FOXN4 (forkhead box N4)
- EPAS1 (endothelial PAS domain protein 1)
- WT1 (WT1 transcription factor)
- TFAP2C (transcription factor AP-2 gamma)
- DLL4 (delta like canonical Notch ligand 4)
- GAP43 (growth associated protein 43)
- GATA4 (GATA binding protein 4)
- RTF1 (RTF1 homolog, Paf1/RNA polymerase II complex component)
- HES5 (hes family bHLH transcription factor 5)
- WNT1 (Wnt family member 1)
- WNT5B (Wnt family member 5B)
- TLX1 (T cell leukemia homeobox 1)
- FGFR3 (fibroblast growth factor receptor 3)
- BCL2 (BCL2 apoptosis regulator)
- FOXC2 (forkhead box C2)
- BMP4 (bone morphogenetic protein 4)
- PAX6 (paired box 6)
- ONECUT1 (one cut homeobox 1)
- TGFBR1 (transforming growth factor beta receptor 1)
- WNT9B (Wnt family member 9B)
- LEO1 (LEO1 component of Paf1/RNA polymerase II complex)
- ARX (aristaless related homeobox)
- WNT5A (Wnt family member 5A)
- WNT6 (Wnt family member 6)
- WNT3 (Wnt family member 3)
- WNT7A (Wnt family member 7A)
- NOTCH1 (notch receptor 1)
- NEUROD1 (neuronal differentiation 1)
- TGFB2 (transforming growth factor beta 2)
- DLX1 (distal-less homeobox 1)
- IL4 (interleukin 4)
- DLX2 (distal-less homeobox 2)
- NEUROG1 (neurogenin 1)
- TGFB1I1 (transforming growth factor beta 1 induced transcript 1)
- SPRY2 (sprouty RTK signaling antagonist 2)
- SOX2 (SRY-box transcription factor 2)
- NEUROD4 (neuronal differentiation 4)
- NANOG (Nanog homeobox)
- BATF (basic leucine zipper ATF-like transcription factor)
- MYF6 (myogenic factor 6)
- GSX2 (GS homeobox 2)
- PTF1A (pancreas associated transcription factor 1a)
- WNT10B (Wnt family member 10B)
- GCM1 (GCM transcription factor 1)
- PPARG (peroxisome proliferator activated receptor gamma)
- OLIG2 (oligodendrocyte transcription factor 2)
- TBR1 (T-box brain transcription factor 1)
- CDC73 (cell division cycle 73)
- TP53 (tumor protein p53)
- WNT4 (Wnt family member 4)
- WNT16 (Wnt family member 16)
- EPOP (elongin BC and polycomb repressive complex 2 associated protein)
- TBX3 (T-box transcription factor 3)
- BMP2 (bone morphogenetic protein 2)
- SHH (sonic hedgehog signaling molecule)
- PAF1 (PAF1 component of Paf1/RNA polymerase II complex)
- WNT7B (Wnt family member 7B)
- PITX1 (paired like homeodomain 1)
- JAG2 (jagged canonical Notch ligand 2)
- NEUROG2 (neurogenin 2)
- SMAD2 (SMAD family member 2)
- MYOD1 (myogenic differentiation 1)
- FGFR2 (fibroblast growth factor receptor 2)
- FGF10 (fibroblast growth factor 10)
- SOX9 (SRY-box transcription factor 9)
- WNT8A (Wnt family member 8A)
- FEZF2 (FEZ family zinc finger 2)
- GFI1 (growth factor independent 1 transcriptional repressor)
- NKX2-1 (NK2 homeobox 1)
- OLIG1 (oligodendrocyte transcription factor 1)
- WNT9A (Wnt family member 9A)
- ASCL1 (achaete-scute family bHLH transcription factor 1)
- TBX19 (T-box transcription factor 19)
- PRDM1 (PR/SET domain 1)
- SOX5 (SRY-box transcription factor 5)
- SMAD4 (SMAD family member 4)
- RUNX2 (RUNX family transcription factor 2)
- TCF7L2 (transcription factor 7 like 2)
- ERBB4 (erb-b2 receptor tyrosine kinase 4)
- HEY2 (hes related family bHLH transcription factor with YRPW motif 2)
- GATA1 (GATA binding protein 1)
- FOXP3 (forkhead box P3)
- MITF (melanocyte inducing transcription factor)
- NRG1 (neuregulin 1)
- SATB2 (SATB homeobox 2)
- KDR (kinase insert domain receptor)
- SMAD5 (SMAD family member 5)
- MYF5 (myogenic factor 5)
- GSX1 (GS homeobox 1)
- OTX2 (orthodenticle homeobox 2)
- LHX6 (LIM homeobox 6)
- PAX3 (paired box 3)
- IL6 (interleukin 6)
- PML (PML nuclear body scaffold)
- PRDM14 (PR/SET domain 14)
- IHH (Indian hedgehog signaling molecule)
- WNT3A (Wnt family member 3A)
- PAX7 (paired box 7)
- NOTCH3 (notch receptor 3)
- RAG2 (recombination activating 2)
- NKX2-5 (NK2 homeobox 5)
- RBPJ (recombination signal binding protein for immunoglobulin kappa J region)
- IRF4 (interferon regulatory factor 4)
- SOX8 (SRY-box transcription factor 8)
- IL7 (interleukin 7)
- PRKDC (protein kinase, DNA-activated, catalytic subunit)
- TBX1 (T-box transcription factor 1)
- VSX2 (visual system homeobox 2)
- GBX1 (gastrulation brain homeobox 1)
- ZFPM1 (zinc finger protein, FOG family member 1)
- GAS1 (growth arrest specific 1)
- NR2E1 (nuclear receptor subfamily 2 group E member 1)
- CTR9 (CTR9 component of Paf1/RNA polymerase II complex)
- WNT2 (Wnt family member 2)
- SMAD1 (SMAD family member 1)
- NKX2-2 (NK2 homeobox 2)
- MEN1 (menin 1)
- ACVR1 (activin A receptor type 1)
- WNT2B (Wnt family member 2B)
- MYOG (myogenin)
- RARA (retinoic acid receptor alpha)
- STAT6 (signal transducer and activator of transcription 6)
- ID2 (inhibitor of DNA binding 2)
- TCF3 (transcription factor 3)
- GATA2 (GATA binding protein 2)
- CASP3 (caspase 3)
- WNT10A (Wnt family member 10A)
- ONECUT2 (one cut homeobox 2)
- BCL11B (BCL11 transcription factor B)
- WNT11 (Wnt family member 11)
- WNT8B (Wnt family member 8B)
- GDF7 (growth differentiation factor 7)
- SOX12 (SRY-box transcription factor 12)
- CTNNB1 (catenin beta 1)
- SFRP1 (secreted frizzled related protein 1)
- TAL1 (TAL bHLH transcription factor 1, erythroid differentiation factor)

Gene list: cell fate commitment
The commitment of cells to specific cell fates and their capacity to differentiate into particular kinds of cells. Positional information is established through protein signals that emanate from a localized source within a cell (the initial one-cell zygote) or within a developmental field. (Gene Ontology, GO_0045165)
Link: http://amigo.geneontology.org/amigo/term/GO:0045165
